Gene list: TDRD3
Species: Homo sapiens
Database: Harmonizome dataset Pathway Commons Protein-Protein Interactions
Description: tudor domain containing 3.  (NCBI Entrez Gene Database, 81550)
Link: http://www.ncbi.nlm.nih.gov/gene/81550
Set type: interacting protein
Association: protein-protein associations from low-throughput or high-throughput protein-protein interaction data
Measurement: association by data aggregation

Genes (17):
- DDX3X (DEAD-box helicase 3 X-linked)
- RPL28 (ribosomal protein L28)
- CIAO2A (cytosolic iron-sulfur assembly component 2A)
- FMR1 (fragile X messenger ribonucleoprotein 1)
- H3-4 (H3.4 histone, cluster member)
- FXR1 (FMR1 autosomal homolog 1)
- HNF4A (hepatocyte nuclear factor 4 alpha)
- EWSR1 (EWS RNA binding protein 1)
- EEF1A1 (eukaryotic translation elongation factor 1 alpha 1)
- CIAO2B (cytosolic iron-sulfur assembly component 2B)
- RPS6 (ribosomal protein S6)
- FUS (FUS DNA/RNA binding protein)
- KCTD2 (potassium channel tetramerization domain containing 2)
- WWOX (WW domain containing oxidoreductase)
- FXR2 (FMR1 autosomal homolog 2)
- UBC (ubiquitin C)
- SERBP1 (SERPINE1 mRNA binding protein 1)
